Category: Non-coding RNA: small RNA: other
Species: Caenorhabditis elegans
Database: WormCat

Genes (25):
drh-1, ekl-1, elli-1, eri-1, eri-3, eri-5, eri-6, eri-7, eri-9, hzl-1, lin-28, mut-16, nhl-2, nrde-1, nrde-2, nrde-4, nyn-2, pash-1, rde-12, rde-2, rde-4, rde-8, sid-1, sid-3, zfp-3
